Organism: Salmonella enterica Typhimurium LT2
Source: iModulonDB, dataset core
Method: independent component analysis of an RNA expression compendium
Expression variance explained: 0.55%

Member genes:
- dnaK (STM0012): chaperone Hsp70 [Post-translational modification, protein turnover,and chaperones]
- dnaJ (STM0013): heat shock protein DnaJ [Post-translational modification, protein turnover,and chaperones]
- STM0014: putative LysR family transcriptional regulator [Transcription]
- lon (STM0450): DNA-binding protein [Post-translational modification, protein turnover,and chaperones]
- htpG (STM0487): chaperone Hsp90, heat shock protein C 62.5 [Post-translational modification, protein turnover,and chaperones]
- ybbN (STM0504): putative thioredoxin protein [Post-translational modification, protein turnover,and chaperones]
- lnt (STM0666): apolipoprotein N-acyltransferase [Cell wall/membrane/envelope biogenesis]
- ybeY (STM0668): putative metal-dependent hydrolase [Translation, ribosomal structure and biogenesis]
- phoL (STM0669): putative phosphate starvation-inducible protein, ATP-binding [Signal transduction mechanisms]
- yccV (STM1079): putative inner membrane protein [Function unknown]
- STM1251: putative molecular chaperone (small heat shock protein) [Post-translational modification, protein turnover,and chaperones]
- ldhA (STM1647): NAD-dependent fermentative D-lactate dehydrogenase [Energy production and conversion]
- ycjF (STM1684): putative inner membrane protein [Function unknown]
- ycjX (STM1685): putative ATPase [Function unknown]
- clpB (STM2660): ATP-dependent protease [Post-translational modification, protein turnover,and chaperones]
- grpE (STM2681): molecular chaparone [Post-translational modification, protein turnover,and chaperones]
- sprB (STM2866): transcriptional regulator [Transcription]
- ftsJ (STM3297): 23S rRNA methyltransferase [Translation, ribosomal structure and biogenesis]
- yheL (STM3449): putative oxidation of intracellular sulfur [Translation, ribosomal structure and biogenesis]
- yrfH (STM3497): heat shock protein [Translation, ribosomal structure and biogenesis]
- yrfI (STM3498): heat shock protein 33 [Post-translational modification, protein turnover,and chaperones]
- yhgH (STM3510): putative amidophosphoribosyltransferase [Function unknown]
- yhgI (STM3511): putative thioredoxin-like proteins and domain protein [Energy production and conversion]
- yhiQ (STM3593): putative SAM-dependent methyltransferase [Translation, ribosomal structure and biogenesis]
- prlC (STM3594): oligopeptidase A [Amino acid transport and metabolism]
- mutM (STM3726): formamidopyrimidine DNA glycosylase [Replication, recombination and repair]
- ibpB (STM3808): small heat shock protein [Post-translational modification, protein turnover,and chaperones]
- ibpA (STM3809): small heat shock protein [Post-translational modification, protein turnover,and chaperones]
- hslU (STM4091): ATPase component of the HslUV protease [Nucleotide transport and metabolism]
- fxsA (STM4327): suppresses F exclusion of bacteriophage T7 [Function unknown]
- mopA (STM4330): chaperone Hsp60 with peptide-dependent ATPase activity [Post-translational modification, protein turnover,and chaperones]
- msrA (STM4408): peptide methionine sulfoxide reductase [Post-translational modification, protein turnover,and chaperones]

iModulon: rpoH iModulon
Regulator: rpoH
Category: Uncharacterized
Overlap with the known regulon: precision 23%, recall 81%
